Phenotype: abnormal zigzag hair morphology
Species: Mus musculus
Database: Mouse Genome Informatics, Mammalian Phenotype annotations of single-gene genotypes
Description: any structural anomaly or amount of the truncal hairs that have two or more sharp bends with diameter constrictions at the bends, and contain one air cell in the medulla
Identifier: MP:0000402
Parent terms: is a abnormal coat/ hair morphology
Child terms with annotated genes: increased curvature of zigzag hairs (2); absent zigzag hairs (6); decreased zigzag hair amount (8)

Genes whose perturbation gives this phenotype (20):
- Tgfa (transforming growth factor alpha): Tgfa<wa1>/Tgfa<wa1>
- Corin (corin, serine peptidase): Corin<tm1Bamo>/Corin<tm1Bamo> PMID:18057101
- jd (juvenile depilation): jd/jd
- Tgm3 (transglutaminase 3, E polypeptide): Tgm3<tm1Sjo>/Tgm3<tm1Sjo> PMID:22496784
- Hag: Hag/Hag PMID:12399393
- lt (lustrous): lt/lt
- calre: calre/calre
- Runx3 (runt related transcription factor 3): Runx3<tm1Yg>/Runx3<tm1Yg> PMID:15937937
- Fgf5 (fibroblast growth factor 5): Fgf5<go>/Fgf5<go> PMID:6397398
- Krt27 (keratin 27): Krt27<stpm>/Krt27<stpm>
- Tmem79 (transmembrane protein 79): Tmem79<m1J>/Tmem79<m1J>
- Sox2 (SRY (sex determining region Y)-box 2): Sox2<ysb>/Sox2<ysb> PMID:12036291; Sox2<lcc>/Sox2<lcc> PMID:12036291; Sox2<lcc>/Sox2<+> PMID:12036291
- Gs (greasy): Gs/Y
- Pkp3 (plakophilin 3): Pkp3<tm1.1Fvr>/Pkp3<tm1.1Fvr> PMID:18079750
- Ophn1 (oligophrenin 1): Ophn1<Wtgr>/Ophn1<+>
- fd (fur deficient): fd/fd; fd<2J>/fd<2J>
- Sox18 (SRY (sex determining region Y)-box 18): Sox18<Ra>/Sox18<+>; Sox18<Ra-Op>/Sox18<+>
- Acer1 (alkaline ceramidase 1): Acer1<tm1a(EUCOMM)Wtsi>/Acer1<tm1a(EUCOMM)Wtsi> PMID:27126290
- Atp7a (ATPase, copper transporting, alpha polypeptide): Atp7a<Mo-ms>/Y
- Fgf20 (fibroblast growth factor 20): Fgf20<tm1.1Dor>/Fgf20<tm1.1Dor> PMID:23431057

Further genes annotated to more specific terms (10):
- Cdkn1a (cyclin dependent kinase inhibitor 1A)
- Cux1 (cut-like homeobox 1)
- Eda (ectodysplasin-A)
- Edar (ectodysplasin-A receptor)
- Edaradd (EDAR associated via death domain)
- Ets2 (Ets proto-oncogene 2, transcription factor)
- gs (glabrous)
- lgh (long hair)
- thnh
- us (urogenital syndrome)
